# actin polymerization-dependent cell motility

Organism: Gallus gallus
Source: Gene Ontology annotations
Aspect: biological process
Evidence codes: IBA biological aspect of ancestor; IEA electronic annotation

A process involved in the controlled movement of a bacterial cell powered by the continuous polymerization of actin at one pole of the cell.

Genes annotated directly (3):
- ENAH (ENAH actin regulator): involved in, IBA
- NCKAP1L (NCK associated protein 1 like): involved in, IEA
- WIPF3 (WAS/WASL interacting protein family member 3): involved in, IBA

Identifier: GO:0070358
Synonyms: cell motility by actin tail formation
Parent terms: is a cell motility
